Organism: Saccharomyces cerevisiae S288C
Source: Gene Ontology annotations
Aspect: biological process
Evidence codes: IEA electronic annotation

Genes annotated directly (1):
- THI7 (thiamine transporter THI7): involved in, IEA

Further genes annotated to more specific terms (1):
TPC1

GO term: thiamine transmembrane transport
The process in which thiamine is transported across a membrane. Thiamine is vitamin B1, a water soluble vitamin present in fresh vegetables and meats, especially liver.
Identifier: GO:0071934
Synonyms: thiamin transmembrane transport; thiamine membrane transport; vitamin B1 transmembrane transport
Parent terms: is a thiamine transport; is a vitamin transmembrane transport; is a azole transmembrane transport; is a pyrimidine-containing compound transmembrane transport
Child terms with annotated genes: thiamine pyrophosphate transmembrane transport (1)
